L-amino acid transmembrane transporter activity
Aspergillus nidulans FGSC A4, Gene Ontology annotations

Enables the transfer of an L-amino acid from one side of a membrane to the other. L-amino acids are the L-enantiomers of amino acids.

Identifier: GO:0015179
Parent terms: is a amino acid transmembrane transporter activity; is a carboxylic acid transmembrane transporter activity
Child terms with annotated genes: L-ornithine transmembrane transporter activity (2); L-histidine transmembrane transporter activity (2); L-tyrosine transmembrane transporter activity (3); L-glutamate transmembrane transporter activity (5); L-aspartate transmembrane transporter activity (3); L-cystine transmembrane transporter activity (1); L-lysine transmembrane transporter activity (3); L-serine transmembrane transporter activity (2); L-threonine transmembrane transporter activity (1); L-cysteine transmembrane transporter activity (1); L-amino acid efflux transmembrane transporter activity (1); L-arginine transmembrane transporter activity (3)
Aspect: molecular function
Evidence codes: IBA biological aspect of ancestor; IEA electronic annotation

Genes annotated directly (1):
- ANIA_00275 (putative L-cystine transporter): enables, IEA

Genes annotated directly: enables, IBA (21):
ANIA_01101 ANIA_01199 ANIA_01505 ANIA_01631 ANIA_02560 ANIA_02821 ANIA_02876 ANIA_03207 ANIA_04428 ANIA_05876 ANIA_06442 ANIA_07243 ANIA_08026 ANIA_08538 ANIA_09033 ANIA_09300 ANIA_09490 ANIA_10319 ANIA_10825 atg22-1 atg22-2

Further genes annotated to more specific terms (13):
- amcA (protein amc-1)
- ANIA_03195 (putative 2-ketogluconate transporter)
- ANIA_04477 (putative amino acid transporter)
- ANIA_05656 (MFS transporter)
- ANIA_06118 (dicarboxylic amino acid permease agtA)
- ANIA_06782 (dicarboxylate/amino acid:cation symporter)
- ANIA_07671 (putative mitochondrial carrier protein)
- ANIA_07777 (putative amino acid transporter)
- ANIA_08785 (citrin)
- ANIA_10166 (PQ-loop repeat-containing protein)
- ANIA_10172 (putative mitochondrial 2-oxodicarboxylate carrier protein)
- ANIA_10338 (putative amino acid transporter)
- ANIA_10445 (sideroflexin family transporter)
